Dusp1
Mus musculus, miEAA, miRTarBase mature

microRNAs (2):
mmu-let-7b-5p, mmu-miR-101a-3p
